stem cell division
Mus musculus, Gene Ontology annotations

The self-renewing division of a stem cell. A stem cell is an undifferentiated cell, in the embryo or adult, that can undergo unlimited division and give rise to one or several different cell types.

Identifier: GO:0017145
Synonyms: stem cell renewal
Parent terms: is a cell division
Child terms with annotated genes: germ-line stem cell division (6); somatic stem cell division (15); asymmetric stem cell division (5)
Aspect: biological process
Evidence codes: IDA direct assay; IEA electronic annotation; IMP mutant phenotype; ISO sequence orthology

Genes annotated directly (15):
- Pafah1b1 (platelet-activating factor acetylhydrolase, isoform 1b, subunit 1): involved in, ISO; IEA
- Gnl3 (guanine nucleotide binding protein nucleolar 3): involved in, IEA; ISO
- Lif (leukemia inhibitory factor): involved in, IDA PMID:15328362
- Esrrb (estrogen related receptor, beta): involved in, IMP PMID:23040478; IMP PMID:26206133
- Ndufs6 (NADH:ubiquinone oxidoreductase core subunit S6): acts upstream of or within, IDA PMID:33323934; IMP PMID:33323934; IMP (occurs in mesenchymal stem cell) PMID:33323934
- Thoc5 (THO complex 5): acts upstream of or within, IMP PMID:24315442
- Thoc2 (THO complex 2): acts upstream of or within, IMP PMID:24315442
- Myb (Myb proto-oncogene, transcription factor): acts upstream of or within, IMP PMID:19360001
- Cox6b2 (cytochrome c oxidase subunit 6B2): acts upstream of or within, IMP (occurs in trophoblast cell) PMID:36250984
- Wwtr1 (WW domain containing transcription regulator 1): involved in, IEA; ISO
- Cul3 (cullin 3): involved in, IMP PMID:22358839
- Samd9l (sterile alpha motif domain containing 9-like): acts upstream of or within, IMP PMID:24029230
- Tial1 (Tia1 cytotoxic granule-associated RNA binding protein-like 1): acts upstream of or within, IMP PMID:9482885
- Ext1 (exostosin glycosyltransferase 1): acts upstream of or within, IMP PMID:20022960
- Nanog (Nanog homeobox): acts upstream of or within, IDA PMID:12787505

Further genes annotated to more specific terms (21):
Fzd7, Zfp36l2, Wnt7a, Hoxb4, Cntrl, Lncpnky, Cdkn2a, Ing2, Vangl2, Fut9, Notch1, Ulk4, Zbtb16, Tgfb2, Etv5, Pofut3, Bmi1, Tdrd12, Fubp1, Wnt3a, Stra8
